Gene list: TG(24:1(15Z)/24:0/20:5(5Z,8Z,11Z,14Z,17Z))
Species: Homo sapiens
Database: Harmonizome dataset HMDB Metabolites of Enzymes
Link: http://www.hmdb.ca/metabolites/HMDB52025
Set type: metabolite
Association: protein-metabolite associations by manual literature curation
Measurement: association by literature curation

Genes (34):
APOA1, APOA4, APOA5, APOB, APOC3, APOE, CD36, CEL, CES1, CETP, CPT1A, CPT1B, CPT2, DGAT1, DGAT2, LIPA, LIPC, LIPE, LIPF, LIPG, LPL, MGLL, MOGAT1, MOGAT2, MOGAT3,
MTTP, P4HB, PLB1, PNLIP, PNLIPRP1, PNLIPRP2, PNPLA3, PNPLA4, SLC27A1
